lipid droplet organization
Caenorhabditis elegans, Gene Ontology annotations

A process that is carried out at the cellular level which results in the assembly, arrangement of constituent parts, or disassembly of a lipid particle.

Identifier: GO:0034389
Synonyms: adiposome organization; lipid body organization; lipid particle organisation; lipid particle organization
Parent terms: is a organelle organization
Child terms with annotated genes: lipid droplet formation (3); lipid droplet disassembly (3)
Aspect: biological process
Evidence codes: IBA biological aspect of ancestor; IEA electronic annotation; IGI genetic interaction; IMP mutant phenotype

Genes annotated directly (6):
- lmbr-1 (LIMR family protein R05D3.2): involved in, IGI with seip-1 PMID:38454882
- F26A3.1 (Lipid droplet-associated hydrolase): involved in, IBA
- F11C1.4 (Lipid droplet-associated hydrolase): involved in, IBA
- fitm-2 (Acyl-coenzyme A diphosphatase FITM2): involved in, IEA
- rab-18 (Ras-related protein Rab-18): involved in, IBA
- seip-1 (Seipin): involved in, IGI with lmbr-1 PMID:38454882; IMP PMID:38454882; IBA

Further genes annotated to more specific terms (5):
asm-3, ccz-1, cdgs-1, cpl-1, psd-1
